# glossopharyngeal neuralgia

Organism: Homo sapiens
Source: Harmonizome dataset DISEASES Text-mining Gene-Disease Association Evidence Scores
Set type: disease
Association: gene-disease associations from automated text-mining of biomedical literature
Measurement: association by text-mining

Genes (10):
- CRLF1 (cytokine receptor like factor 1)
- ELOB (elongin B)
- SRGN (serglycin)
- LONP1 (lon peptidase 1, mitochondrial)
- MRPL49 (mitochondrial ribosomal protein L49)
- CANX (calnexin)
- VIM (vimentin)
- HNF4A (hepatocyte nuclear factor 4 alpha)
- SST (somatostatin)
- HTR3A (5-hydroxytryptamine receptor 3A)
